# regulation of lipid kinase activity

Organism: Homo sapiens
Source: Gene Ontology annotations
Aspect: biological process
Evidence codes: IDA direct assay

Any process that modulates the frequency, rate or extent of lipid kinase activity, the catalysis of the transfer of a phosphate group, usually from ATP, to a simple or complex lipid.

Genes annotated directly (3):
- RBL1 (RB transcriptional corepressor like 1): involved in, IDA PMID:16286473
- RBL2 (RB transcriptional corepressor like 2): involved in, IDA PMID:16286473
- RB1 (RB transcriptional corepressor 1): involved in, IDA PMID:16286473

Further genes annotated to more specific terms (1):
EEF1A2

Identifier: GO:0043550
Parent terms: is a regulation of kinase activity
Child terms with annotated genes: positive regulation of lipid kinase activity (1)
